Organism: Schizosaccharomyces pombe
Source: PomBase single-locus phenotype annotations

Genes whose perturbation gives this phenotype (1):
- cwh43 (glycosylceramide biosynthesis protein): cwh43-G753R (amino_acid_mutation, Not assayed or wild type, Other) PMID:30072439

Phenotype: increased cellular acetyl-CoA level
A cell phenotype observed in the vegetative growth phase of the life cycle in which the amount of acetyl-CoA measured in a cell is higher than normal.
Identifier: FYPO:0006966
Synonyms: increased cellular acetyl-CoA level during vegetative growth
Parent terms: is a increased level of substance in cell during vegetative growth
